Organism: Homo sapiens
Source: miEAA, miRWalk GO mature

microRNAs (30):
- hsa-let-7a-5p
- hsa-let-7b-5p
- hsa-miR-1-3p
- hsa-miR-101-3p
- hsa-miR-1229-3p
- hsa-miR-124-3p
- hsa-miR-125b-5p
- hsa-miR-128-3p
- hsa-miR-141-3p
- hsa-miR-148a-3p
- hsa-miR-150-5p
- hsa-miR-181a-5p
- hsa-miR-192-5p
- hsa-miR-196b-5p
- hsa-miR-21-5p
- hsa-miR-215-5p
- hsa-miR-26b-5p
- hsa-miR-27a-3p
- hsa-miR-30c-5p
- hsa-miR-34a-5p
- hsa-miR-373-3p
- hsa-miR-424-5p
- hsa-miR-497-5p
- hsa-miR-615-5p
- hsa-miR-7-5p
- hsa-miR-877-5p
- hsa-miR-9-5p
- hsa-miR-92a-3p
- hsa-miR-93-3p
- hsa-miR-93-5p

microRNA set: GO0043539 protein serine threonine kinase activator activity
